# mixed connective tissue disease

Organism: Homo sapiens
Source: Alliance of Genome Resources disease annotations
Evidence codes: IAGP association of genotype and phenotype; IDA direct assay; IEA electronic annotation; IEP expression pattern

A collagen disease that is considered an overlap of three diseases, systemic lupus erythematosus, scleroderma, and polymyositis with very high titers of circulating antinuclear antibody to a ribonucleoprotein antigen.

Associated genes (8):
- FAS (Fas cell surface death receptor): marker, IEP PMID:9182923
- IFNG (interferon gamma): marker, IEP PMID:19684145
- SNRPC (small nuclear ribonucleoprotein polypeptide C): implicated, IDA PMID:10555891
- FBN1 (fibrillin 1): implicated, IDA PMID:10395706
- HLA-DRB1 (major histocompatibility complex, class II, DR beta 1): implicated, IAGP PMID:12559632
- SNRPB (small nuclear ribonucleoprotein polypeptides B and B1): implicated, IDA PMID:2968364
- TNF (tumor necrosis factor): marker, IEP PMID:19684145
- SNRNP70 (small nuclear ribonucleoprotein U1 subunit 70): implicated via orthology, IEA based on SNP1 (Sce)

Identifier: DOID:3492
Synonyms: connective tissue disease overlap syndrome; MCTD; mixed collagen vascular disease; Sharp Syndrome
Parent terms: is a autoimmune disease of musculoskeletal system; is a syndrome; is a primary immunodeficiency disease; is a collagen disease
